# cardiolipin binding

Organism: Danio rerio
Source: Gene Ontology annotations
Aspect: molecular function
Evidence codes: IBA biological aspect of ancestor; IEA electronic annotation; ISS sequence or structural similarity

Binding to cardiolipin.

Genes annotated directly (4):
- opa1 (OPA1 mitochondrial dynamin like GTPase): enables, ISS
- uqcc3 (ubiquinol-cytochrome c reductase complex assembly factor 3): enables, ISS
- plekhn1 (pleckstrin homology domain containing N1): enables, IEA; IBA
- spata18 (spermatogenesis associated 18): enables, ISS

Identifier: GO:1901612
Parent terms: is a phosphatidylglycerol binding
